Organism: Homo sapiens
Source: Harmonizome dataset HMDB Metabolites of Enzymes
Set type: metabolite
Association: protein-metabolite associations by manual literature curation
Measurement: association by literature curation

Genes (9):
- CYP1A2 (cytochrome P450 family 1 subfamily A member 2)
- CYP2A6 (cytochrome P450 family 2 subfamily A member 6)
- CYP2C19 (cytochrome P450 family 2 subfamily C member 19)
- CYP2C9 (cytochrome P450 family 2 subfamily C member 9)
- CYP2D6 (cytochrome P450 family 2 subfamily D member 6 (gene/pseudogene))
- CYP2E1 (cytochrome P450 family 2 subfamily E member 1)
- CYP3A4 (cytochrome P450 family 3 subfamily A member 4)
- MAOA (monoamine oxidase A)
- MAOB (monoamine oxidase B)

Gene set: Tranylcypromine
An alkylamine that has formula C9H11N. (Chemical Entities of Biological Interest Ontology, CHEBI_9652)
Link: http://www.hmdb.ca/metabolites/HMDB14890
